Organism: Schizosaccharomyces pombe
Source: PomBase single-locus phenotype annotations

Genes whose perturbation gives this phenotype (1):
- pdk1 (serine/threonine protein kinase Ppk21/Pdk1): pdk1delta (deletion, microscopy) PMID:32023460

Phenotype: long eisosome filaments present in decreased numbers
A physical cellular phenotype observed in the vegetative growth phase of the life cycle in which cells contain fewer, and longer, eisosome filaments than normal.
Identifier: FYPO:0007265
Synonyms: decreased number of long eisosome filaments present; fewer long eisosome filaments present; long eisosome filaments present in decreased numbers during vegetative growth; long eisosome filaments present in reduced numbers
Parent terms: is a long eisosome filament
